basement membrane
Canis lupus familiaris, Gene Ontology annotations

A collagen-containing extracellular matrix consisting of a thin layer of dense material found in various animal tissues interposed between the cells and the adjacent connective tissue. It consists of the basal lamina plus an associated layer of reticulin fibers.

Identifier: GO:0005604
Parent terms: is a extracellular matrix
Child terms with annotated genes: solid phase of basement membrane (22); gel phase of basement membrane (3)
Aspect: cellular component
Evidence codes: IBA biological aspect of ancestor; IEA electronic annotation; ISS sequence or structural similarity

Genes annotated directly (4):
- CASK (calcium/calmodulin dependent serine protein kinase): part of, IEA
- CD151 (CD151 molecule): part of, IEA
- COL4A5 (collagen type IV alpha 5 chain): located in, IEA; ISS
- COL6A1 (collagen type VI alpha 1 chain): is active in, IEA

Genes annotated directly: located in, IEA (50):
SMOC2, PAPLN, LOC100687983, FRAS1, ACHE, SPARCL1, TINAG, FREM1, RELL2, EGFL6, COL4A6, LAMB4, ENTPD1, ANXA2, FBN1, COL4A3, COL4A2, COL4A4, ENTPD2, ADAMTS1, LOXL2, FBLN1, THBS2, SPARC, P3H2,
LAMB1, NTN4, NID1, SMOC1, THBS4, COL18A1, COL28A1, NID2, VWC2, HMCN1, PXDN, HSPG2, EFEMP2, COL17A1, DLG1, FREM2, TIMP1, MMRN2, TIMP3, FN1, ACAN, LAMB2, COL4A1, VWA1, LAMB3

Genes annotated directly: is active in, IBA | located in, IEA (16):
AGRN, AMTN, CCDC80, COL15A1, DAG1, LAMA1, LAMA2, LAMA3, LAMA4, LAMC1, LAMC2, LAMC3, NTN1, NTN3, NTN5, VWA2

Genes annotated directly: is active in, IBA (4):
- COL9A3 (collagen type IX alpha 3 chain)
- COL13A1 (collagen type XIII alpha 1 chain)
- COL24A1 (collagen type XXIV alpha 1 chain)
- COL16A1 (collagen type XVI alpha 1 chain)

Further genes annotated to more specific terms (4):
CCBE1 COL19A1 CRELD1 NELL1
